# Hemorrhagic fever

Organism: Homo sapiens
Source: Enrichr library Rare Diseases GeneRIF ARCHS4 Predictions
Set type: genes associated with a disease
Resource: https://www.ncbi.nlm.nih.gov/gene/about-generif

Genes (200):
ABCD1, ACOD1, ACSL1, ADORA2A, ADPRH, AMPD3, ANXA11, AP5B1, ARAP1, ARHGAP31, ARHGEF11, ARHGEF2, B4GALT5, BCL3, C1QA, C1QC, C3AR1, CAPG, CASP5, CCR1, CCR5, CCRL2, CD14, CD163, CD274,
CD4, CD40, CD68, CEBPB, CH507-9B2.1, CHMP4B, CMKLR1, CMPK2, CREG1, CSF1R, CTSB, CTSD, CTSZ, CXCL3, DHX58, DRAM1, DTX3L, DUSP5, EFHD2, EHBP1L1, EHD1, EHD4, ELF4, ELL, EMILIN2,
EPSTI1, FCGRT, FLVCR2, FOSL2, FTL, GBP1, GBP2, GM2A, GNAI2, GNS, GPR132, GPR84, GRAMD1A, GRINA, GRN, HCK, HELZ2, HEXB, HLA-A, ICAM1, IER3, IFI30, IFI35, IFIH1, IFIT2,
IFIT3, IFNGR2, IL10RA, IL15RA, IL1RN, IL27, IRAK2, IRF5, IRF7, ISY1-RAB43, ITGAX, LACTB, LAMP1, LAP3, LAPTM5, LGALS9, LGMN, LILRB1, LILRB2, LILRB3, LILRB4, LITAF, LRP10, LYN, MAN2B1,
MAP2K3, MAPKAPK2, METRNL, MGAT1, MMP19, MOB3C, MSC, MVP, MX1, MX2, MYO9B, NCF2, NFKB1, NFKB2, NFKBIE, NINJ1, NIPAL4, NOD2, NPL, NUCB1, OAS1, OAS2, OASL, OGFR, OSCAR,
PARP10, PARP12, PARP14, PFKFB3, PIK3AP1, PIK3R5, PILRA, PIM3, PLAUR, PLEKHM2, PLEKHO1, PLEKHO2, PML, PPP1R18, PRKCD, PSAP, PTGS2, PTPN1, RAB35, RAB5C, RAB7B, RAPGEF1, RELB, RHOG, RIPK1,
RNF19B, RSAD2, SBNO2, SECTM1, SIGLEC1, SIGLEC9, SIRPA, SLAMF7, SLC15A3, SLC2A6, SLC43A2, SLC43A3, SOCS1, SOCS3, SOD2, SPHK1, SPI1, SPSB1, SQOR, SRC, STAB1, STAT5A, STAT6, STK40, STX11,
TAP1, TCIRG1, TICAM1, TLN1, TLR2, TMBIM1, TMEM127, TNF, TNFAIP2, TNFRSF14, TNFRSF1B, TNIP1, TOM1, TRAF1, TRIM25, TRIP10, TYMP, TYROBP, UNC93B1, VASP, VSIG4, WDR1, ZC3H12A, ZDHHC5, ZNFX1
